positive regulation of chondrocyte proliferation
Canis lupus familiaris, Gene Ontology annotations

Any process that increases the frequency, rate or extent of the multiplication or reproduction of chondrocytes by cell division, resulting in the expansion of their population. A chondrocyte is a polymorphic cell that forms cartilage.

Identifier: GO:1902732
Synonyms: positive regulation of cartilage cell proliferation; positive regulation of chondrocyte cell proliferation; up regulation of cartilage cell proliferation; up regulation of chondrocyte cell proliferation; up regulation of chondrocyte proliferation; up-regulation of cartilage cell proliferation
Parent terms: is a positive regulation of cell population proliferation
Regulates: positively regulates chondrocyte proliferation
Aspect: biological process
Evidence codes: IEA electronic annotation

Genes annotated directly (3):
- SIX2 (SIX homeobox 2): involved in, IEA
- LTF (lactotransferrin): involved in, IEA
- SIRT6 (sirtuin 6): involved in, IEA
